Gene set: YIPF1
Species: Homo sapiens
Database: Harmonizome dataset Pathway Commons Protein-Protein Interactions
Description: Yip1 domain family, member 1.  (NCBI Entrez Gene Database, 54432)
Link: http://www.ncbi.nlm.nih.gov/gene/54432
Set type: interacting protein
Association: protein-protein associations from low-throughput or high-throughput protein-protein interaction data
Measurement: association by data aggregation

Genes (173):
SKA3, SNRPA, MSX1, CDK2, TMED10, RPS28, PLS3, MSANTD4, ESS2, RPS7, MYL12A, CHAF1A, MYH10, RPRD1A, HOXC9, ZMAT5, HNRNPA1, ALYREF, TARDBP, SSBP1, CCDC59, MYL6, FIS1, TERF2, RAC3,
PTBP3, MAP7D2, HOXC8, LENG1, SNX3, SEPTIN9, MAZ, RPL11, TP53, GNL3L, TAF15, CNOT12, TNPO1, IPO5, COL1A1, RBFOX2, SNRPE, RCBTB1, CAMSAP3, RAB23, ANXA2, SNAP29, UPF1, THOC2, VAT1,
SMARCA5, ARCN1, HMGB1, RBM39, TIMM44, TRIM33, FLYWCH1, COX5B, DAZAP1, CPSF6, RAB8B, HIKESHI, SSRP1, CELF2, YKT6, GIPC1, DNAJA2, SNRNP35, CAD, PRMT1, ARL8B, WDR41, RPS14, PDCD6, H1-3,
HOXB9, UBC, HSP90AA1, CLASP1, FIP1L1, GFAP, RPS27, TXN, ASH2L, COA5, HOXA9, C1orf35, RABAC1, RAN, HEY1, UPF2, MKI67, TNPO2, PPIL1, GSTP1, SEC24B, SRP19, WDR48, KLF16, MED8,
DES, CTPS1, RPL35A, TMPO, SF3B5, ARL1, DNAJC9, NACA, IER3IP1, TIA1, TUBA1C, ASF1A, NUP50, TUBA1A, POLR2A, LSM2, RPS11, MZT2B, HMMR, MARCKS, ABL1, TUBB, TF, ZNF768, RNPC3,
SACK1D, MARK2, GATAD2A, NCOR1, RPS19BP1, TNRC6C, NEFM, BET1, RAB10, LDHB, PDCD7, SERPINE1, RER1, CUL2, XPO5, PRPF19, NUP155, LSM14A, BCAS2, CDC42, RAB1A, XPO1, MED30, ANAPC10, SEC16A,
TOPBP1, GTSE1, ACTR1A, PRC1, RAE1, TFCP2, CFL1, RPL38, CSE1L, TRIP11, AP3B1, BACH1, SRI, RPS10, RPL30, CEP55, RPS4X, DYNLL2, GCN1, CDC23, BCL7C, PRPF31, SMARCB1
